Disease: endocrine-cerebro-osteodysplasia syndrome
Species: Homo sapiens
Database: Alliance of Genome Resources disease annotations
Description: A syndrome that is characterized by multiple congenital defects in endocrine, cerebral, and skeletal systems leading to neonatal mortality; it has material basis in mutation in the gene encoding intestinal cell kinase.
Identifier: DOID:0060641
Synonyms: ECO; ECO syndrome; endocrine-cerebroosteodysplasia
Parent terms: is a autosomal recessive disease; is a syndrome; is a endocrine system disease; is a central nervous system disease
Evidence codes: IAGP association of genotype and phenotype; IEA electronic annotation

Associated genes (1):
- CILK1 (ciliogenesis associated kinase 1): implicated, IAGP | implicated via orthology, IEA based on Cilk1 (Mmu)
